Compound: PD119444
Species: Homo sapiens
Database: Probes & Drugs

Targets (6):
- ALDH1A1 (aldehyde dehydrogenase 1 family member A1): biochemical pActivity 4.4
- NPC1 (NPC intracellular cholesterol transporter 1): biochemical pActivity 5.65
- PHKA2 (phosphorylase kinase regulatory subunit alpha 2): biochemical pActivity 4.8
- RAB9A (RAB9A, member RAS oncogene family): biochemical pActivity 5.5
- SMN1 (survival of motor neuron 1, telomeric): biochemical pActivity 5.05
- TP53 (tumor protein p53): biochemical pActivity 5.0
